GO term: fructose 1,6-bisphosphate 1-phosphatase activity
Species: Candida albicans SC5314
Database: Gene Ontology annotations
Description: Catalysis of the reaction: D-fructose 1,6-bisphosphate + H2O = D-fructose 6-phosphate + phosphate.
Identifier: GO:0042132
Parent terms: is a sugar-phosphatase activity
Aspect: molecular function
Evidence codes: IBA biological aspect of ancestor; IGI genetic interaction; ISS sequence or structural similarity

Genes annotated directly (1):
- FBP1 (fructose 1,6-bisphosphate 1-phosphatase): enables, IGI with SGD:S000004369 PMID:12702281; ISS PMID:11080385; IBA
